Compound: WAY-646327
Species: Homo sapiens
Database: Probes & Drugs

Targets (6):
- ALDH1A1 (aldehyde dehydrogenase 1 family member A1): biochemical pActivity 4.85
- FFP: biochemical pActivity 4.65
- GAA (alpha glucosidase): biochemical pActivity 5.8
- HTT (huntingtin): biochemical pActivity 4.45
- KMT2A (lysine methyltransferase 2A): biochemical pActivity 4.35
- MEN1 (menin 1): biochemical pActivity 4.35
